Organism: Danio rerio
Source: Alliance of Genome Resources disease annotations
Evidence codes: IEA electronic annotation

Associated genes (1):
- col6a1 (collagen, type VI, alpha 1): implicated via orthology, IEA based on COL6A1 (Hsa)

Disease: Ullrich congenital muscular dystrophy 1A
An Ullrich congenital muscular dystrophy characterized by generalized muscle weakness and striking hypermobility of distal joints in conjunction with variable contractures of more proximal joints and normal intelligence that has material basis in homozygous, compound heterozygous, or heterozygous mutation in the COL6A1 gene on chromosome 21q22.
Identifier: DOID:0060946
Synonyms: UCMD1A
Parent terms: is a Ullrich congenital muscular dystrophy
